Mtfmt
Mus musculus, miEAA, miRTarBase mature

microRNAs (11):
- mmu-miR-3097-3p
- mmu-miR-1933-3p
- mmu-miR-362-3p
- mmu-miR-5119
- mmu-miR-717
- mmu-miR-1927
- mmu-miR-329-3p
- mmu-miR-3071-5p
- mmu-miR-126a-5p
- mmu-miR-7b-5p
- mmu-miR-7a-5p
